Relations of Homo sapiens TRAC in curated interaction databases, through Pathway Commons

TRAC interacts with BMP7 (IntAct/BioGRID) [PMID 26186194, 28514442]; COCH (IntAct/BioGRID) [PMID 26186194, 28514442, 33961781]; EOGT (IntAct/BioGRID) [PMID 26186194, 28514442, 33961781]; FAT1 (BioGRID) [PMID 26186194]; HARS2 (BioGRID) [PMID 26186194]; HLA-DRA (BIND/IntAct) [PMID 11060013, 11877480, 15821740, 16079912]; HLA-DRB1 (BIND/IntAct) [PMID 11060013, 11877480]; HLA-DRB5 (BIND) [PMID 16079912]; ITPK1 (IntAct/BioGRID) [PMID 26186194, 28514442, 33961781]; MGAT5 (IntAct/BioGRID) [PMID 26186194, 28514442, 33961781]; OAF (IntAct/BioGRID) [PMID 26186194, 28514442, 33961781]; PCYOX1 (BioGRID) [PMID 26186194]; TAF7 (IntAct/BioGRID) [PMID 26186194, 28514442, 33961781]; TRBC1 (IntAct) [PMID 11877480, 12429093]; TUBA1A (BioGRID) [PMID 26186194]; TUBA4A (IntAct/BioGRID) [PMID 26186194, 28514442, 33961781]; TUBB3 (IntAct/BioGRID) [PMID 28514442]; ZNG1A (IntAct/BioGRID) [PMID 26186194, 28514442].
TRAC is in a complex with CD247 (IntAct) [PMID 14681455, 15343367, 29789755, 31461748]; CD3D (IntAct) [PMID 14681455, 15343367, 29789755, 31461748]; CD3E (IntAct) [PMID 14681455, 15343367, 29789755, 31461748]; CD3G (IntAct) [PMID 14681455, 15343367, 29789755, 31461748]; TRBC1 (IntAct) [PMID 12040176, 14681455, 15343367, 29789755, 31461748]; TRBC2 (IntAct) [PMID 14681455, 29789755, 31461748].